# GO0045211 postsynaptic membrane

Organism: Homo sapiens
Source: miEAA, miRWalk GO mature

microRNAs (114):
- hsa-let-7a-5p
- hsa-let-7b-5p
- hsa-let-7c-5p
- hsa-let-7d-5p
- hsa-let-7e-5p
- hsa-miR-1-3p
- hsa-miR-101-3p
- hsa-miR-103a-2-5p
- hsa-miR-103a-3p
- hsa-miR-106b-5p
- hsa-miR-107
- hsa-miR-10a-5p
- hsa-miR-10b-5p
- hsa-miR-1229-3p
- hsa-miR-124-3p
- hsa-miR-125a-5p
- hsa-miR-125b-5p
- hsa-miR-1260b
- hsa-miR-128-3p
- hsa-miR-1301-3p
- hsa-miR-1303
- hsa-miR-1307-3p
- hsa-miR-130a-3p
- hsa-miR-130b-3p
- hsa-miR-130b-5p
- hsa-miR-132-3p
- hsa-miR-133b
- hsa-miR-142-3p
- hsa-miR-146b-5p
- hsa-miR-148b-3p
- hsa-miR-149-5p
- hsa-miR-155-5p
- hsa-miR-16-5p
- hsa-miR-17-5p
- hsa-miR-181a-5p
- hsa-miR-181b-5p
- hsa-miR-183-5p
- hsa-miR-186-5p
- hsa-miR-18a-3p
- hsa-miR-191-5p
- hsa-miR-192-5p
- hsa-miR-193b-3p
- hsa-miR-196a-5p
- hsa-miR-197-3p
- hsa-miR-199a-3p
- hsa-miR-19b-3p
- hsa-miR-200a-3p
- hsa-miR-205-5p
- hsa-miR-206
- hsa-miR-20a-5p
- hsa-miR-20b-5p
- hsa-miR-21-5p
- hsa-miR-214-3p
- hsa-miR-215-5p
- hsa-miR-22-3p
- hsa-miR-222-3p
- hsa-miR-23b-3p
- hsa-miR-24-3p
- hsa-miR-26b-5p
- hsa-miR-27a-3p
- hsa-miR-296-3p
- hsa-miR-296-5p
- hsa-miR-30a-3p
- hsa-miR-30a-5p
- hsa-miR-30c-5p
- hsa-miR-30d-5p
- hsa-miR-30e-3p
- hsa-miR-31-5p
- hsa-miR-32-5p
- hsa-miR-320a-3p
- hsa-miR-326
- hsa-miR-328-3p
- hsa-miR-330-3p
- hsa-miR-331-3p
- hsa-miR-335-5p
- hsa-miR-340-5p
- hsa-miR-342-3p
- hsa-miR-34a-5p
- hsa-miR-34b-3p
- hsa-miR-34b-5p
- hsa-miR-34c-5p
- hsa-miR-361-5p
- hsa-miR-375-3p
- hsa-miR-378a-3p
- hsa-miR-378a-5p
- hsa-miR-381-3p
- hsa-miR-421
- hsa-miR-423-5p
- hsa-miR-425-5p
- hsa-miR-449a
- hsa-miR-449b-5p
- hsa-miR-454-3p
- hsa-miR-455-3p
- hsa-miR-484
- hsa-miR-505-3p
- hsa-miR-510-5p
- hsa-miR-550a-3p
- hsa-miR-562
- hsa-miR-615-3p
- hsa-miR-652-3p
- hsa-miR-7-5p
- hsa-miR-744-5p
- hsa-miR-758-3p
- hsa-miR-760
- hsa-miR-766-3p
- hsa-miR-769-5p
- hsa-miR-877-3p
- hsa-miR-9-5p
- hsa-miR-92a-3p
- hsa-miR-92b-5p
- hsa-miR-93-3p
- hsa-miR-93-5p
- hsa-miR-98-5p
- hsa-miR-99a-5p
